Organism: Sus scrofa
Source: Gene Ontology annotations
Aspect: molecular function
Evidence codes: IBA biological aspect of ancestor; IEA electronic annotation

Genes annotated directly: enables, IEA; IBA (17):
- SEMA5A
- SEMA4A
- SEMA7A
- SEMA5B
- SEMA4B
- SEMA3C
- SEMA3D
- SEMA3E
- SEMA6A
- SEMA3B
- SEMA4D
- SEMA6B
- SEMA3A
- SEMA4G
- SEMA3F
- SEMA4C
- SEMA3G

Genes annotated directly: enables, IEA (5):
SH3BP1 SEMA4F TREM2 SEMA6C SEMA6D

GO term: semaphorin receptor binding
Binding to a semaphorin receptor.
Identifier: GO:0030215
Parent terms: is a signaling receptor binding
